Organism: Homo sapiens
Source: ChEA3 tissue library, ovary
Content: genes co-expressed with the factor in samples of this tissue

Co-expressed genes (300):
RHOXF2B, SEL1L2, LRRC37B, RPS3AP46, ANKRD62P1, HORMAD1, B3GAT2, RP11-102M11.1, TOMM20L, RPL12P4, CTAGE11P, CCDC30, ZNF285, TLK1P1, RPL31P7, AC138517.6, CTAGE16P, UBTFL9, RP11-713H12.2, ERMN, OR4A14P, HSPA8P11, LGI2, CYP3A7-CYP3A51P, OR7E117P,
CDCA3, OR7E33P, RP11-182N22.7, RP11-257I8.1, UBE2Q2P6, AC110615.1, COX6CP8, MTCO3P17, RP11-9D8.1, RP11-332O19.2, DNAJB7, AL121657.4, AC006328.1, AC012005.2, RP11-478B9.3, BNIP3P29, THAP12P2, RPL5P18, FAM133CP, RP11-42O15.2, CTA-415G2.2, HIGD1C, RP3-415N12.1, RP11-310H4.6, ZNF736P8Y,
RP11-5A11.2, AC005776.1, RP11-2G17.1, HNRNPA1P73, MPHOSPH8, RPL21P32, MTND1P34, EEF1A1P31, NPM1P28, SETP11, ZFP30, RP11-204E4.4, ZNF849P, TERF1P1, MTND2P40, RP11-18B3.3, GMEB1, FARSBP1, AC126544.4, RP11-317B7.2, RP13-93L13.1, AC023128.2, RPL12P14, RP11-22B10.3, RP11-744D14.1,
TAS2R19, RP11-107K17.2, RAB41, KRABD2, AC092106.1, BTBD10P2, ETF1P1, CPLANE1, PPATP1, SETP22, POLR3C, CTD-2083E4.5, RP4-714D9.4, HNRNPA1P11, AC124914.3, IL33R, MED6, AC009963.6, RPL31P58, LSMEM1, RPL12P15, GPX1P2, IL6STP1, HNRNPA1P36, RPL21P127,
RMI1, MTA3, RP11-481A20.10, AGGF1P3, ETV3L, CBX3P5, HNRNPKP3, RP11-1217F2.9, USP9YP21, RP3-405J10.5, RBBP8P1, RP11-359H18.2, RP11-484D2.3, AC139103.1, DCAF13P3, RP6-24A23.6, RP11-927P21.5, HNRNPCP8, NOTCH2NLA, PFN1P2, RP11-365D23.4, GPR171, RP11-302F12.2, SCG3, SLC25A52,
HNRNPA1P37, RP11-365O16.5, RPL21P129, SEPTIN14P12, RP11-252O18.3, AC105402.2, CTAGE6, RP11-382H24.2, CNOT6LP1, AC007326.9, DUTP2, FSD2, HNRNPA1P13, GSX2, RP5-1132H15.3, LDHBP2, RP11-1074O12.1, IKZF3, AC091493.1, KRT8P9, RPS10P3, SLC16A12, MTND4P13, RP11-561N12.2, SETP20,
CYP4F12, CASP8AP2, RPS13P2, HNRNPDP1, RP11-616M17.1, ZNF233, RPL17P26, RP11-193I22.2, AC064850.4, RP11-729L2.2, DUXAP7, NTSR2, VSX2, RP1-190J20.2, NF1P12, OPRD1, TBC1D31, PCDHGA12, KRTAP4-1, KIF5B, SETP3, PARP15, DORIP1, AP000866.1, ZNF507,
RPL17P20, RAB39A, RP11-673D15.8, NDE1, SLC9A7, RP11-531F16.3, AC004019.10, RP11-474L11.5, CDK20, IMMP1LP1, YWHAEP5, ARL11, HNRNPA1P12, SLC16A6P1, SETP21, RPL5P17, ZNF44, RNF144A, KCNK2, RPS3AP39, CCDC102B, CUL4AP1, JADE2, TAS2R63P, SPP2,
BAZ2B, MTND6P4, CEP162, EIF2S2P2, TYW3, KRT8P22, RPS15AP10, CTC-463N11.1, ANKRD12, CALM2P4, DYNLT2, DRC11, HNRNPA1P43, RP11-430L17.1, UBE2V1P2, CCNHP1, MTND4LP5, SETP14, HNRNPA1P52, HNRNPCP3, RP5-928E24.4, ICE2, AC079248.1, NEMF, FAM186A,
POU5F2, RP11-136I13.1, CCDC13, CSNK2A3, RP11-58A17.2, RP11-449L13.2, RPL12P17, PDCL3P4, HAUS6P1, RP11-39C10.1, HSPA8P18, ANGEL2, E2F6P4, NDUFB9P2, HNRNPA3P8, RP11-557F20.2, ABHD18, PLEKHA4, KIAA1143, TAS2R15P, TBR1, SHISA9, INPP5F, HSP90B3P, CEP83,
LLPH, LRR1, FZD4, RP11-56B16.2, NPM1P24, SETP5, IKZF2, LHFPL5, MKRN9P, RP11-446E9.1, ZNF37A, ZFP37, CADM2, RPS4XP1, SLC9A9, ARIH2P1, HMGB3P15, CTD-2542C24.14, FTH1P3, RP11-673D15.9, RP11-362F19.2, NPM1P48, GARIN3, THAP12P3, ZC3H15,
TSNAX-DISC1, MCOLN3, N4BP2, BHLHE22, RPS7P3, C9orf152, PSMD10P1, USP46, U91328.2, KDM3A, PSMD10P2, INSL6, AADAT, ZNF85, EHBP1, PRMT8, CNTLN, DZANK1, HOXD10, OR6S1, DYNC2I1, CCDC144BP, ANAPC4, PIGB, AC004386.4

Transcription factor: RHOXF2 (Rhox homeobox family member 2)
